Gene set: GOCC_SNRNA_ACTIVATING_PROTEIN_COMPLEX
Species: Homo sapiens
Database: MSigDB 2026.2.Hs, GO cellular component
Description: snRNA-activating protein complex
Exact source: GO:0019185

Members (5):
SNAPC1, SNAPC2, SNAPC3, SNAPC4, SNAPC5
